Disease: Hereditary clear cell renal cell carcinoma
Species: Homo sapiens
Database: DisGeNET, all sources
UMLS: C1333985
Class: Neoplastic Process

Score 0.3 or more (7):
- FHIT (fragile histidine triad diadenosine triphosphatase)
- OGG1 (8-oxoguanine DNA glycosylase)
- RNF139 (ring finger protein 139)
- HSPBAP1 (HSPB1 associated protein 1)
- SLC49A4 (solute carrier family 49 member 4)
- FLCN (folliculin)
- DIRC3 (disrupted in renal carcinoma 3)

Score below 0.1, mostly text-mined (1):
- CD274 (CD274 molecule)
